microRNA set: cell migration (GO:0016477)
Species: Rattus norvegicus
Database: miEAA, GO Annotations indirect mature

microRNAs (36):
rno-miR-1-3p, rno-miR-124-3p, rno-miR-125a-5p, rno-miR-132-3p, rno-miR-133a-3p, rno-miR-133a-5p, rno-miR-133b-3p, rno-miR-139-5p, rno-miR-141-3p, rno-miR-144-3p, rno-miR-150-5p, rno-miR-15b-5p, rno-miR-16-5p, rno-miR-200a-3p, rno-miR-203a-3p, rno-miR-206-3p, rno-miR-208a-3p, rno-miR-21-3p, rno-miR-21-5p, rno-miR-212-3p, rno-miR-216a-5p, rno-miR-26a-5p, rno-miR-26b-5p, rno-miR-290, rno-miR-29a-3p,
rno-miR-29b-3p, rno-miR-30a-5p, rno-miR-30c-1-3p, rno-miR-30c-5p, rno-miR-338-3p, rno-miR-34a-3p, rno-miR-34a-5p, rno-miR-351-5p, rno-miR-384-5p, rno-miR-664-3p, rno-miR-9a-5p
